Berzosertib
Homo sapiens, Probes & Drugs

Targets (33):
- KIT (KIT proto-oncogene, receptor tyrosine kinase): biochemical pActivity 7.41
- ACVR1 (activin A receptor type 1): inhibitor; biochemical pActivity 7.09
- PIK3CA (phosphatidylinositol-4,5-bisphosphate 3-kinase catalytic subunit alpha): biochemical pActivity 6.85
- MTOR (mechanistic target of rapamycin kinase): inhibitor; biochemical pActivity 6.0
- BMPR1B (bone morphogenetic protein receptor type 1B): inhibitor; biochemical pActivity 6.06
- ACAD11 (acyl-CoA dehydrogenase family member 11): inhibitor; biochemical pActivity 6.49
- DYRK2 (dual specificity tyrosine phosphorylation regulated kinase 2): biochemical pActivity 7.58
- AKT3 (AKT serine/threonine kinase 3): inhibitor; biochemical pActivity 5.76
- PIK3CG (phosphatidylinositol-4,5-bisphosphate 3-kinase catalytic subunit gamma): inhibitor; biochemical pActivity 6.66
- TNIK (TRAF2 and NCK interacting kinase): inhibitor; biochemical pActivity 5.78
- GSK3A (glycogen synthase kinase 3 alpha): inhibitor; biochemical pActivity 6.17
- PRKDC (protein kinase, DNA-activated, catalytic subunit): biochemical pActivity 5.44
- FLT3 (fms related receptor tyrosine kinase 3): biochemical pActivity 7.32
- NQO1 (NAD(P)H quinone dehydrogenase 1): inhibitor; biochemical pActivity 5.96
- ATR (ATR checkpoint kinase): inhibitor; biochemical pActivity 9.7; cellular pActivity 7.72; drug target
- JAK2 (Janus kinase 2): biochemical pActivity 6.82
- PIK3C3 (phosphatidylinositol 3-kinase catalytic subunit type 3): inhibitor; biochemical pActivity 6.3
- MAP2K2 (mitogen-activated protein kinase kinase 2): inhibitor; biochemical pActivity 5.77
- ABL1 (ABL proto-oncogene 1, non-receptor tyrosine kinase): biochemical pActivity 7.23
- BMPR1A (bone morphogenetic protein receptor type 1A): inhibitor; biochemical pActivity 6.12
- MERTK (MER proto-oncogene, tyrosine kinase): biochemical pActivity 7.52
- GSK3B (glycogen synthase kinase 3 beta): inhibitor; biochemical pActivity 6.09
- PIK3R1 (phosphoinositide-3-kinase regulatory subunit 1): biochemical pActivity 6.85
- SERPINA2 (serpin family A member 2 (gene/pseudogene)): biochemical pActivity 9.7
- FLT4 (fms related receptor tyrosine kinase 4): biochemical pActivity 8.1
- MAP3K9 (mitogen-activated protein kinase kinase kinase 9): biochemical pActivity 7.82
- MAP2K1 (mitogen-activated protein kinase kinase 1): inhibitor; biochemical pActivity 5.67
- ATM (ATM serine/threonine kinase): inhibitor; biochemical pActivity 7.47
- KCNH2 (potassium voltage-gated channel subfamily H member 2): biochemical pActivity 5.52
- PIP4K2C (phosphatidylinositol-5-phosphate 4-kinase type 2 gamma): inhibitor; biochemical pActivity 6.73
- AAK1 (AP2 associated kinase 1): inhibitor; biochemical pActivity 5.73
- MAP3K1 (mitogen-activated protein kinase kinase kinase 1): inhibitor; biochemical pActivity 5.9
- SYK (spleen associated tyrosine kinase): biochemical pActivity 6.72
